Organism: Homo sapiens
Source: Gene Ontology annotations
Aspect: cellular component
Evidence codes: IEA electronic annotation

Genes annotated directly (1):
- SLC30A1 (solute carrier family 30 member 1): located in, IEA

GO term: glutamatergic postsynaptic density
The post-synaptic specialization of a glutamatergic excitatory synapse.
Identifier: GO:0099573
Synonyms: postsynaptic specialization, glutamatergic neuron-to-neuron synapse
Parent terms: is a postsynaptic density
